# vitamin D response element binding

Organism: Macaca mulatta
Source: Gene Ontology annotations
Aspect: molecular function
Evidence codes: IBA biological aspect of ancestor; IEA electronic annotation

Binding to a vitamin D response element (VDRE), a short sequence with dyad symmetry found in the promoters of some of the cellular immediate-early genes, regulated by serum.

Genes annotated directly (3):
- VDR (vitamin D receptor): contributes to, IBA; IEA
- TCF3 (transcription factor 3): enables, IEA
- RXRA (retinoid X receptor alpha): contributes to, IEA

Identifier: GO:0070644
Synonyms: VDRE binding
Parent terms: is a RNA polymerase II cis-regulatory region sequence-specific DNA binding
